GO term: MTREC complex
Species: Homo sapiens
Database: Gene Ontology annotations
Description: Protein complex formed by an RNA binding protein Red1, an RNA helicase Mtl1, Red5, Rmn1, Iss10/Pir1, and Ars2/Pir2. This complex is required for the recruitment of the nuclear exosome to Mmi1 nuclear focus. It is likely related to the human CBCN complex. This complex is also known as RNA silencing (NURS) complex.
Identifier: GO:1990477
Synonyms: Mtl1-Red1 core complex; NURS complex; PAXT complex
Parent terms: is a nuclear protein-containing complex
Aspect: cellular component
Evidence codes: IDA direct assay

Genes annotated directly (1):
- ZFC3H1 (zinc finger C3H1-type containing): part of, IDA PMID:27871484
